Set: PMC6547541-13059 2019 1713 MOESM2 ESM.xlsx-Betw DN-Unnamed 63
Species: Homo sapiens
Database: Enrichr library Rummagene signatures
Study: PMC6547541
Set type: gene sets mined from supplementary tables of open-access papers
Resource: https://rummagene.com/

Labelled down (53):
- SMARCD1 (SWI/SNF related BAF chromatin remodeling complex subunit D1)
- SOD2 (superoxide dismutase 2)
- SMAD1 (SMAD family member 1)
- TADA3 (transcriptional adaptor 3)
- SNX6 (sorting nexin 6)
- TRIM25 (tripartite motif containing 25)
- SMARCA4 (SWI/SNF related BAF chromatin remodeling complex subunit ATPase 4)
- RALA (RAS like proto-oncogene A)
- RHOG (ras homolog family member G)
- SNCA (synuclein alpha)
- SIX2 (SIX homeobox 2)
- PSMD7 (proteasome 26S subunit, non-ATPase 7)
- RELA (RELA proto-oncogene, NF-kB subunit)
- MED1 (mediator complex subunit 1)
- NFKBIB (NFKB inhibitor beta)
- MAN1B1 (mannosidase alpha class 1B member 1)
- SKP1 (S-phase kinase associated protein 1)
- SRCAP (Snf2 related CREBBP activator protein)
- NFE2L2 (NFE2 like bZIP transcription factor 2)
- PRKAR1A (protein kinase cAMP-dependent type I regulatory subunit alpha)
- ZNF205 (zinc finger protein 205)
- SRSF8 (serine and arginine rich splicing factor 8)
- PTPN22 (protein tyrosine phosphatase non-receptor type 22)
- RUVBL2 (RuvB like AAA ATPase 2)
- NPNT (nephronectin)
- SFPQ (splicing factor proline and glutamine rich)
- SUPT4H1 (SPT4 homolog, DSIF elongation factor subunit)
- NUP88 (nucleoporin 88)
- PIM1 (Pim-1 proto-oncogene, serine/threonine kinase)
- PSMD3 (proteasome 26S subunit, non-ATPase 3)
- SREBF2 (sterol regulatory element binding transcription factor 2)
- RALY (RALY heterogeneous nuclear ribonucleoprotein)
- LMO4 (LIM domain only 4)
- RNF40 (ring finger protein 40)
- PRDM16 (PR/SET domain 16)
- RTF1 (RTF1 homolog, Paf1/RNA polymerase II complex component)
- TUBB4A (tubulin beta 4A class IVa)
- TANK (TRAF family member associated NFKB activator)
- MORF4L2 (mortality factor 4 like 2)
- NFKB2 (nuclear factor kappa B subunit 2)
- RBM14 (RNA binding motif protein 14)
- MECP2 (methyl-CpG binding protein 2)
- ZNF710 (zinc finger protein 710)
- USP16 (ubiquitin specific peptidase 16)
- PBX1 (PBX homeobox 1)
- RAB27A (RAB27A, member RAS oncogene family)
- TCF3 (transcription factor 3)
- TRIM32 (tripartite motif containing 32)
- SLC9A1 (solute carrier family 9 member A1)
- RBM14-RBM4 (RBM14-RBM4 readthrough)
- IRF5 (interferon regulatory factor 5)
- TGIF2 (TGFB induced factor homeobox 2)
- PRRX1 (paired related homeobox 1)
